Gene list: catsper complex
Species: Homo sapiens
Database: Harmonizome dataset GO Cellular Component Annotations 2015
Description: A sperm-specific voltage-gated calcium channel that controls the intracellular calcium ion concentration and, thereby, the swimming behavior of sperm. Consists of a heteromeric tetramer surrounding a calcium ion- selective pore. May also contain additional auxiliary subunits. (Gene Ontology, GO_0036128)
Link: http://amigo.geneontology.org/amigo/term/GO:0036128
Set type: cellular component

Genes (9):
CATSPERB CATSPER4 CATSPER2 CATSPERD CATSPERE CATSPERG CATSPER3 HSPA2 CATSPER1
